Organism: Homo sapiens
Source: ChEA3 tissue library, adipose
Content: genes co-expressed with the factor in samples of this tissue

Co-expressed genes (300):
TPRN, RAP1GAP, DPEP1, SERPINA3, ERICH5, FOXA3, KDF1, GSTA2, CD24, KIF12, TMPRSS2, RBPJL, GJB1, BHLHA15, GNMT, CPB1, GOLT1A, CLDN3, PPY, SST, SFRP5, RP11-331F4.4, IL22RA1, CPA2, PRR15L,
CELA2B, AKR7A3, CEL, SPINK1, CUZD1, PNLIP, CLDN10, PLA2G1B, CTRB2, CLPS, REG1A, GCG, REG1B, INS, PRSS1, CTRB1, CELA3A, GP2, REG3G, PNLIPRP2, CELA2A, CELA3B, AQP12B, SYCN, SERPINA4,
PRSS2, ALDOB, PNLIPRP1, REG1CP, PRSS3P2, TACSTD2, CPA1, AQP8, SLC39A5, AQP12A, SERPINI2, OVOL2, BICDL2, NR0B2, KIRREL2, AMY2A, OLFM4, CTRC, CELP, KLK1, SLC43A1, GUCA1C, FGL1, PDIA2, VTCN1,
PTF1A, AMBP, CRYBA2, TMEM125, FAAH2, GLS2, TMEM52, IAPP, NRTN, PRSS3P5, HGD, MNX1, CHGA, HPN, LEFTY1, SLC30A2, CFTR, MYLK2, KCNK16, TM4SF4, CASR, EPCAM, BSPRY, CAMSAP3, EGF,
BRSK2, PROM1, G6PC2, SPATA2L, CFC1, TMEM70, RP11-407N17.3, RP11-709P2.1, ELMO3, DERL3, CTRL, COMTD1, TRPV6, CLDN4, CRB3, KCNJ16, GATM, SLC35F3, RP11-569D9.5, PRSS3P1, FGFR3, LARGE2, SLC30A8, MFSD6L, RORC,
NKX6-1, ALB, VGF, CAMK2N2, RAB25, SCGB2A1, RBP1, SERPINA6, LLGL2, PRODH2, KRTCAP3, SMIM22, FAM3B, NPHS1, AC068831.17, GRB7, ANKRD22, RHOV, HABP2, HNF4G, PRSS8, RP11-468N14.5, CTNND2, TMED11P, KRT8,
MAT1A, TMED6, GC, SLC38A5, RP5-1187M17.10, RP11-680E19.2, FXYD2, CBLC, WNK2, SPINT1, CCDC110, SHISAL2B, PCSK1N, AP1M2, ELF3, CCNO, EPO, CHRM3, LAD1, GATA4, ARHGDIG, CDX2, DDIT4, EIF4EBP1, SLC39A14,
TECPR1, PRSS16, SPSB4, DNAJC12, AC243734.1, REG3A, SCML2P1, NEURL3, ESRP1, ABCC8, ESRP2, SLC44A3, REG4, NPM2, CLDN7, C3orf52, ENTREP2, ARSL, ELAPOR1, ENKD1, IMPA2, SERP1, SYT6, ITIH4, F11,
SPTBN2, DLG3, CHGB, HNF1A, GPRIN2, PKHD1, RIPK4, EPS8L2, KIF1A, ERP27, TEAD4, ARFGAP3, ERO1B, PLPP5, SUSD4, ZNF710, DEFB1, EHF, CDH1, RASSF7, EDN3, PRSS3, SARDH, SLC25A15, UNC5CL,
TTR, PAIP2B, BNIP5, PGGHG, FA2H, TRIM50, RP11-206P5.2, MT1G, RAMP1, HEPACAM2, C1orf116, RNF186, RAB26, SEMA4B, SDCBP2, ZNF98, C1orf210, FOXA2, GGT6, DNAJB9, PSMD6, ERN1, CYP27B1, SOWAHB, SEC11C,
SSR4, ACY3, PDX1, CNKSR1, LOC102724560, MAPK8IP1, HM13, KRT87P, KCNJ11, MT1H, PCP2, BNIP3, FBXO2, ECE2, FGFR4, SCG5, SERPINB1, TRABD, UGT2B15, NOB1, SRPRB, LSR, RFX6, HEYL, SDF2L1,
FSCN2, TMC4, LMAN2, RNF128, RP11-40A7.2, INSM1, CCDC187, ALG2, SDHDP1, HTR3A, ZFPM1, SARS1, PLP2, PKP3, FXYD3, RAB17, FKBP11, SH3BP4, PRDX4, LENG9, HOOK1, IMPDH2, FFAR1, GMNN, KCNK5

Transcription factor: XBP1 (X-box binding protein 1)
